microRNA set: Insulin signaling pathway
Species: Rattus norvegicus
Database: miEAA, KEGG mature

microRNAs (19):
rno-miR-29a-3p, rno-miR-199a-5p, rno-miR-133b-3p, rno-miR-30c-1-3p, rno-miR-384-5p, rno-miR-122-5p, rno-let-7a-5p, rno-miR-1-3p, rno-miR-350, rno-miR-107-3p, rno-miR-103-3p, rno-miR-30a-5p, rno-miR-290, rno-miR-200a-3p, rno-miR-139-5p, rno-miR-181d-3p, rno-miR-133a-3p, rno-miR-145-5p, rno-miR-19b-3p
